Gene group: Small molecule methyltransferases
Species: Homo sapiens
Database: HGNC gene groups
Identifier: HGNC group 3372
Parent terms: subgroup of Methyltransferase families grouped by substrate

Members (23):
- AMT (aminomethyltransferase)
- AS3MT (arsenite methyltransferase)
- ASMT (acetylserotonin O-methyltransferase)
- ASMTL (acetylserotonin O-methyltransferase like)
- BHMT (betaine--homocysteine S-methyltransferase)
- BHMT2 (betaine--homocysteine S-methyltransferase 2)
- CARNMT1 (carnosine N-methyltransferase 1)
- COMT (catechol-O-methyltransferase)
- COMTD1 (catechol-O-methyltransferase domain containing 1)
- COQ3 (coenzyme Q3, methyltransferase)
- COQ5 (coenzyme Q5, methyltransferase)
- GAMT (guanidinoacetate N-methyltransferase)
- GNMT (glycine N-methyltransferase)
- HNMT (histamine N-methyltransferase)
- INMT (indolethylamine N-methyltransferase)
- MTR (5-methyltetrahydrofolate-homocysteine methyltransferase)
- NNMT (nicotinamide N-methyltransferase)
- PEMT (phosphatidylethanolamine N-methyltransferase)
- PNMT (phenylethanolamine N-methyltransferase)
- TMT1A (thiol methyltransferase 1A)
- TMT1B (thiol methyltransferase 1B)
- TOMT (transmembrane O-methyltransferase)
- TPMT (thiopurine S-methyltransferase)
